GO term: disaccharide binding
Species: Rattus norvegicus
Database: Gene Ontology annotations
Description: Binding to a disaccharide. Disaccharides are sugars composed of two monosaccharide units.
Identifier: GO:0048030
Parent terms: is a oligosaccharide binding
Child terms with annotated genes: lactose binding (2)
Aspect: molecular function
Evidence codes: IBA biological aspect of ancestor; IDA direct assay; ISO sequence orthology

Genes annotated directly (2):
- Lgals3 (galectin 3): enables, IDA PMID:2249984; IBA
- Lgals5 (galectin 5): enables, ISO

Further genes annotated to more specific terms (2):
Lgals12, Lgals1
